Maea
Mus musculus, miEAA, NPInter mature

microRNAs (19):
- mmu-miR-455-3p
- mmu-miR-181d-5p
- mmu-miR-1954
- mmu-miR-201-5p
- mmu-miR-1929-5p
- mmu-miR-181c-5p
- mmu-miR-6240
- mmu-miR-181a-5p
- mmu-miR-330-3p
- mmu-miR-504-5p
- mmu-miR-674-3p
- mmu-miR-26b-3p
- mmu-miR-1983
- mmu-miR-670-3p
- mmu-miR-1902
- mmu-miR-181b-5p
- mmu-miR-378a-3p
- mmu-miR-298-5p
- mmu-miR-1898
